# lysosomal microautophagy

Organism: Homo sapiens
Source: Harmonizome dataset GO Biological Process Annotations 2023
Set type: biological process
Association: gene-biological process associations from curated gene annotations
Measurement: association by literature curation

The transfer of cytosolic components into the lysosomal compartment by direct invagination of the lysosomal membrane without prior sequestration into an autophagosome. The engulfing membranes fuse, resulting in the lysosomal delivery of the cargo wrapped in a single membrane derived from the invaginated lysosomal membrane. In S. cerevisiae, the vacuole is the lysosomal compartment. (Gene Ontology, GO_0016237)

Genes (12):
ATG13, ATG16L1, ATG2A, ATG2B, ATG4B, ATG7, RB1CC1, SNX33, SNX7, ULK1, ULK2, ULK3

Link: http://amigo.geneontology.org/amigo/term/GO_0016237
